# Budd-Chiari syndrome

Organism: Homo sapiens
Source: Enrichr library Rare Diseases AutoRIF ARCHS4 Predictions
Set type: genes associated with a disease
Resource: https://amp.pharm.mssm.edu/geneshot/

Genes (200):
ZSWIM8, C1RL, ASGR2, ITIH3, PXDC1, ABCC1, EHBP1L1, SERPINC1, SZRD1, PRODH2, SDF4, TAOK2, FGG, HPN, AGT, C1R, ANGPTL3, SLCO1B1, SEC16B, ERF, MAT1A, TFE3, ITIH2, CLPTM1, CTDSP1,
UPF1, MYO1C, SEC16A, TMEM214, FURIN, BLTP2, NOMO2, TRIM25, SLC22A7, TMEM63B, NID1, ACSM5, LRP1, F9, EPHX1, PLXNB2, COL18A1, ARAP1, FGA, ORM1, C4A, AKR1C4, NOMO1, ARHGEF11, FLII,
SURF4, PHRF1, AFM, SEPTIN9, VTN, ZDHHC5, APOC1, AGXT, C4BPA, RAB35, C1S, UBR4, SLC38A3, CLUH, TM9SF4, P4HB, INF2, TGOLN2, F7, ISY1-RAB43, C8B, FTCD, SAA4, MOGS, PLEKHM2,
CAPNS1, BAG6, CERS2, PACSIN2, GJB1, ANAPC2, MAPKAPK2, ZC3H7B, C8A, ANXA11, SERPINA1, PAH, ANO6, RRBP1, GLUD1, ALB, BAAT, KHNYN, AKT1, SUPT6H, TJP2, SLC39A7, NDST1, ATRN, LRP5,
SERPIND1, TBC1D2B, HGD, UGT2B10, STEAP3, MINK1, SLC22A1, CHPF2, SERPINA4, NUCB1, LRP10, APOA5, UGT2B7, PLG, AMBP, LAMP1, HPR, TMBIM1, CPB2, F11, IL13RA1, CYP2C9, GAK, GAA, TPCN1,
TMEM259, DNM2, SMG5, MGAT4B, HDLBP, UGT2B4, MYH9, PPP6R1, ITIH4, HPD, EIF4G1, APH1A, SLC39A14, RP5-966M1.6, MST1, SBNO2, HPX, INPPL1, C5, ACIN1, ANG, PPP6R2, ERGIC1, ARG1, PIEZO1,
SERPINF2, HAO1, TGFBR2, GANAB, UGT1A4, TMEM127, ORM2, LAMB2, ACTN4, FGB, SLC4A2, MGAT1, MBL2, PLXND1, IGF2R, LASP1, SLC2A2, NAGLU, SLC38A10, C2, RUSF1, ALDH4A1, TF, WDR81, NFE2L1,
MTND4P20, SEC61A1, MYO9B, OGFR, ADH6, APOC4-APOC2, TLN1, H6PD, FGL1, SLC12A4, F2, AOX1, C3, POR, PNPLA6, PROC, RAB5C, ITIH1, NOP9, WDR1, RXRA, KNG1, CFB, APOH, GRINA
